Gene list: GTEx Breast 20-29 vs 50-59
Species: Homo sapiens
Database: Enrichr library GTEx Aging Signatures 2021
Set type: genes differentially expressed between older and younger samples
Resource: https://gtexportal.org/

Up-regulated or higher (250):
GDF15 PCDHB1 LINC02930 NPPA LEPR GRIA2 IL1RN HSPE1P26 TEX26 GXYLT1P5 SLC14A1 ZFP57 LINC02345 HS6ST3 EREG SLC4A1 NSRP1P1 RN7SKP287 RSPO4 IGFN1 GRM7 PROK2 SFTA1P TBC1D3L MIR3150BHG
PWRN1 NPFFR2 SNORD19C HBD SLAMF9 LOC100419679 OPCML ABCB5 LINC01539 LRRIQ4 LINC01497 MYH6 PLPP4 OLR1 C8orf34 DUXAP8 CD28 RBBP8P2 KIR3DX1 CADM2 SNX2P1 GRPR CD300LB MYL7 CACNA2D3-AS1
FOXJ1 KIR2DS4 RNU4ATAC FAM106A TNFRSF9 LINC02388 P2RX6 HDAC1P2 BMP10 LINC00993 DSC1 MYOC PTPRQ LOC101928446 ATF3 LHCGR FAM180B OTOA CDH8 GLYAT PI16 MUC19 RPS27AP8 CXCL10 GOT2P7
CLEC2L OSTN HBQ1 AHSP LINC01929 QRSL1P3 NUTF2P6 ZC3H11D LINC02511 SERTM2 HES5 C11orf87 HBA2 ISL1 MGAT4C MTND5P10 RN7SL368P LOC284379 RPL5P13 HOXD11 AKR1B15 NMRAL2P LOC105375903 CCL19 UNC5B-AS1
IL1A HSD17B13 UTY LINC00645 IQCJ MXRA5Y KIAA1210 CALCR SCIN FCGR1A SPATA8 PAPOLB CCL22 SERPINB2 RPLP1P13 SHOX SYCP1 CXCL11 MOG EYA4 OSM CRHR2 SLC4A9 KCNJ5 DEFB132
RFPL4AP4 LOC100507334 RPS4Y1 RNU6-343P DCSTAMP PDE6H GPC5 KIR3DL1 LINC01142 CFAP57 NPR3 OSBPL10-AS1 CPA6 FAM133A CCL24 LOC101928879 UBE2D3P3 HTR2A PCDH10 IL27 ARHGAP44-AS1 PRKY KRT27 FGG MAS1
SYT4 LINC00942 RN7SL15P GMNC NR4A3 PRND LINC00184 TERLR1 LINC02232 PYHIN1 PTGFR LINC01010 PRKG2 CD1C RPA4 NXF3 ACKR4 SLC6A15 LOC105375166 MTHFD2P1 SYT6 OPALIN GPR15 SAILR NPY5R
ANKFN1 GREM1 NOX4 RPL13AP12 NLGN4Y FCF1P5 VSIG10L2 LOC100419830 HLA-DPB2 LRRC77P LRRTM3 THBS4 SCAT1 CD83 BRINP3 LOC101928008 CBLN4 DDX3Y RPL21P60 SCGB2A2 FCER2 PURPL C2CD4B NR1D1 CHIT1
LINC02237 LY9 BMS1P22 LOC101927392 LINC00906 ALDH7A1P2 LINC01060 FFAR3 KCNA4 RPS3P2 CCL3 MUC3A BIRC6-AS2 BPIFB4 UCHL1 PTPRO TBC1D3D SLC2A3 FMO3 SYNPR FOSB GJB6 KDM5D FLJ42393 DOCK4-AS1
MSC TM4SF19 LOC101927188 TUNAR ADAMTS18 TFPI2 TRDN CLEC5A CST9 GPR42 TBXT PLA2G7 CETP ANKRD20A2P TREM2 LINC02712 HBB CYP4F60P VGLL2 CXCL8 CFHR1 FOXG1 HBA1 KRTAP13-4 FFAR2

Down-regulated or lower (250):
CTAGE15 RPL21P105 DENND6A-DT ZNF648 HS6ST2 KLK3 NPC1L1 LRRC26 ID1 CLIC6 LCN15 PLIN5 ANKRD20A8P DGAT2 GUSBP3 RORC CYP2C19 RAP2CP1 EPCAM LRRN4 PLA2G1B LPO PAFAH1B2P2 TMEM92 RD3
AMN LOC101929657 OR2A20P SLC45A2 TMEM125 PPP1R1B ADIPOQ SEPHS1P6 FAM3B APOL4 GAU1 LINC02177 CIDEA CSN3 GJB7 CA3 PNPLA3 ARX HEPACAM TGM4 GRAMD2A CHRNB2 ELOVL3 RPSAP69 NWD2
ULK4P3 TM7SF2 PATE2 TMC5 CTRB1 BFSP2 HSD17B2 CBLC PLA2G4F FFAR4 CYP2A7 AFF2 LINC00548 AACS TAFA4 RAB25 KCNH6 CEACAM6 ESRP1 RPS24P17 ALKAL1 HTR3C DLK1 ACVR1C EEF1DP5
ZG16 MUC17 ADGRF4 ERN2 SERINC2 TPSD1 MIXL1 MMP3 ARNT2 MUC2 CEACAM7 FIBCD1 TARDBPP2 IQANK1 BCL2L10 UXT-AS1 RPL23AP87 GFI1B MSLNL PIK3C2G TUSC8 APOC3 NRCAM LINGO4 CYP1A2
TMEM272 NLRP2 FOXI2 ACSL1 CLDN2 PKHD1L1 XKR9 DPP10-AS1 CTAGE8 CIMIP2B FOXI3 CASC8 AZGP1P1 PRSS8 PAX8-AS1 SLC36A2 PIANP CD164L2 ALDH1L1 BEST2 MOGAT1 KDF1 SHISAL2B ADIPOQ-AS1 DPP10
ASPNAT MYH14 LINC02473 TIAM1-AS1 BTN1A1 ROS1 RPL7AP24 LINC02242 BHLHA15 LCN8 MYBPHL SACK1F FLVCR2-AS1 LOC105371730 CLDN34 ABCC11 FASN ORM2 BICDL2 KRT19 APOB NDRG4 RASL10B LIPF RRS1-DT
PRSS2 CSN2 SLC9A4 SMPDL3B CLCA1 GNG3 KLF15 LMAN1L ODAM LINC00114 SLC27A2 KIRREL2 CLPS GLDC SERPINA3 GRHL2 CTRB2 ILDR1 GJB1 SULT1B1 GPT CAMP NALF2 PIGR CD24
CKMT1A SMIM24 LALBA LINC01235 XIST SLC26A3 SP6 PDZK1IP1 RHD CXCL13 CHIA SLC7A10 PTPRF KLK4 MMP23A SALL3 MAB21L4 CYP4F2 SULT4A1 LOC100506444 HSFX2 CDH1 RN7SL181P A1CF ERICH5
EDN3 NNAT MMP13 LINC02043 PWAR1 MS4A10 CCDC60 AGBL5-AS1 CWH43 CLDN3 RPL18AP4 CD300LD-AS1 RIPPLY3 DUSP9 ESRP2 AZGP1 UNC5D ANXA13 MIR200CHG HP RPS2P35 ADORA1 NTSR2 LINC01612 MUC4
LOC101927972 SERPINA4 LINC02714 FUT3 RPSAP11 MT1X HPDL ALDH1L1-AS2 SCD SEMG1 PAX8 ORM1 MOGAT2 BSPRY ABCG8 B3GALT5 TNFSF11 CES4A LINC01093 PCK1 CYP4F32P LOC100887072 KRT79 HCP5B UPK3A
